resistance to chemicals: decreased (antimycin A)
Candida albicans SC5314, Candida Genome Database phenotype annotations

Parent terms: is a resistance to chemicals: decreased

Genes whose perturbation gives this phenotype (3):
- TOR1 (phosphatidylinositol kinase-related protein kinase): reduction of function, heterozygous diploid, classical genetics, repressing conditions (+doxycycline) PMID:35687592
- EFG1 (KilA-N domain-containing central transcriptional regulator EFG1): null, homozygous diploid, classical genetics PMID:15218092
- HGT4 (glucose sensor): null, homozygous diploid, classical genetics PMID:19249212
